pupal DN2 period neuron
Drosophila melanogaster, Alliance of Genome Resources curated wild-type expression

Neuron of the DN2 cluster, that is located ventral to the DN2 cluster at 70% pupal development. There are between 1-2 neurons in this cluster.

Identifier: FBbt:00100188
Parent terms: is a pupal DN period neuron

Genes expressed here (2):
- per (period): (pharate adult stage, in situ reporter) PMID:9254686
- tim (timeless): (pupal stage, in situ reporter) PMID:10842219; (prepupal stage, in situ reporter) PMID:10842219
